Gene list: GOCC_APICAL_PART_OF_CELL
Species: Mus musculus
Database: MSigDB 2026.2.Mm, GO cellular component
Description: apical part of cell
Exact source: GO:0045177

Members (663):
Slc30a6, Slc6a8, Lct, Espn, Slco2b1, Hspa1a, Atp1b1, Gja1, Abcb1b, Slc17a1, Mtcl1, Ptch1, Fat1, Slc5a11, Slc24a4, Ptk2, Dchs2, Cnksr3, Btd, Muc17, Rab14, Stc1, Treh, Msn, Gm2a,
Eps15, Slc30a5, Cyp4a32, Atp4a, Usp9x, Spp1, Slc46a1, Cspg4, Atp1b2, Duoxa1, Kcne1, Sytl4, Slc34a2, Lctl, Ctsk, Myo1b, Mip, Numb, Capzb, Slc9a3, Bltp1, Nherf2, Slc47a2, Ptprq, Ren1,
Ace2, Casr, Slc4a8, Serpinb5, Sis, Gpr143, Eda, Rhcg, Mtdh, Akp3, Nherf4, Abcb1a, Dab1, Kncn, Kcnc2, Myo1e, Slc6a6, Myo15b, Stk39, Ezr, Slc3a1, Anxa13, Rapgef6, Asic5, C1qtnf5,
Irf6, Prom1, Slc22a18, App, Slc26a4, Cldn1, Pip, Mpp3, Hsp90aa1, Atp7a, Slc1a1, Trpv5, Pld1, Kcna1, Slc38a1, Duox1, Kcnk1, Slc3a2, Klk1b24, Cybrd1, Itpr3, Slc17a4, Diaph1, Nod1, Arhgef18,
Rab27b, Dcxr, Slc22a21, Shank2, Dvl2, Cd55, Slc12a8, Slc4a9, Trpa1, Duoxa2, Ano1, Dbh, Rab18, Klk1b9, Cyp4a30b, Clcn3, Cyba, Shroom1, Wdpcp, Slc16a3, Rapgef3, Slc31a1, Ptprh, P2ry1, Tomt,
Thy1, Mgst1, Slc5a10, Prkcb, Eps8, Actn3, Dab2, Vldlr, Shroom3, Kcnn4, Atp12a, Slc7a12, Mlc1, Trpv4, Car12, Slc27a4, Car14, Cldnd1, Amotl2, Abcb11, Ooep, Mal, Slc39a8, Tjp1, Slc26a6,
Pllp, Slc6a14, Ceacam5, Slc4a2, Dsg1c, Slc39a4, Dsg1a, Slc29a1, Nox4, Mall, Snx10, Il6ra, Cdc42, Pard3, Septin7, Abca7, Car2, Ocln, Dync2li1, Oxtr, Itpk1, Cmtm8, Muc1, Gabrp, Vcl,
Lzts1, Pcm1, Dnm1l, Vash1, Crb2, Tnik, Slc5a6, Slc28a2, Acp3, Plet1, Abcc6, Slc5a1, Fxyd1, Hfe, Pcmt1, Rgs19, Srr, Chl1, Actn1, Slc6a20b, Slc2a1, Cfap126, Slc38a3, Mfrp, Clca4a,
Rdx, Aqp1, Slc1a5, Slc9a4, Slc26a2, Clcnka, Akap7, Snx5, Slc7a8, Cacnb3, Fat4, Cib1, Klk1b27, Pdpn, Prkaa1, Gp2, Cdh23, Prkci, Crb1, Cubn, Slc5a7, Kl, Anxa1, Coro2a, Atp6v1g1,
Slc13a1, P2rx2, Dnaaf11, Patj, Ush1c, Podxl, Tjp3, Crhr1, Mme, Ceacam2, Pdzd2, Atp6v1b1, Ocel1, Slco1a5, Slc47a1, Gnas, Cltrn, Slc16a2, Slc39a14, Klk1b4, Npc1l1, Slc5a2, Kcnq1, Drd3, Edar,
Slc22a13, Slc22a7, Tgfbr1, Itgb3, Ager, Pdzk1, Slc9a2, Dstyk, Upk3a, Slc6a18, Cdhr2, Actr3, Tcirg1, Havcr1, Adam7, Ifitm3, Pard6g, Stxbp3, Gna12, Hsp90ab1, Slc12a6, Flii, Vangl2, Gnat1, Flnb,
Ralgds, Gjb6, B4galt1, Plb1, Slco3a1, Cntfr, Slc22a2, Slc2a2, Pth1r, Abcg2, Drd5, Atp6ap2, Slc23a2, Scart1, Ajm1, Slc10a2, Hsd11b1, Ddr2, Myl6, Ctnnb1, Nos3, Abcc5, Muc4, Pdzk1ip1, Pld2,
Pemt, Bst2, Slc22a4, Slc44a4, Prkab2, Atp6v0a4, Klk1b22, Lmo7, Flna, Prkg2, Slc22a8, Adrb2, Slc52a3, Abcb4, Atp1b3, Stx4a, Anxa6, Slc13a2, Mfsd4b1, Slc9a8, Scart2, Slc28a1, Mttp, Slc23a1, Pard6b,
Rapgef4, Lhfpl5, Iqgap1, Slc12a7, Enpep, Slc11a2, Dlg1, Slc16a1, Prkcz, Myo1c, Dll1, Atp6v0d2, Lrp2, C5ar1, Pakap, Slc22a5, Tmem30a, Ace, Slc4a7, Lgmn, Stk26, Itln1, Gnat3, BC034090, Slc34a1,
Aqp8, P2ry4, Fn1, Capza2, Cyp4f15, Nherf1, Atp6v1b2, Lima1, Amotl1, Tmem114, Mreg, Atp6v1c1, Ahcyl1, Slc2a7, Naaladl1, Dpep1, Erbb3, Slc22a19, Slc17a2, Klk1b21, Slc12a9, Trpm6, Cyp4a12a, Cdh1, Gm28040,
Myo6, Aqp7, Slc34a3, Slc7a11, Dync2h1, Epb41l4b, Kcne4, Amn, Sorbs2, Lrp1, Abcg5, Slc17a3, Prkaa2, Hyal2, Dram2, Pde4d, Il18, Soat2, Slc7a1, Slc43a1, Grk2, Sipa1l3, Abcc1, Aspm, Fap,
Zmynd10, Ripor2, Atp7b, Pappa2, Slc6a9, Ptger3, Slc22a3, Epcam, Prom2, Otoa, Vcam1, Tmem235, C2cd2l, Myo7a, Atp1a1, Slc12a4, Kcnj10, Scin, Tmem174, Muc13, Cripto, Nin, Cdh2, Anxa4, Osmr,
Nppa, Dchs1, Mgam, Pex19, Pard6a, Muc20, Slc5a8, Specc1, Cd55b, Myo18a, Kcnma1, Anks4b, Myh11, Atp6v0d1, Slc39a10, Cyp4a14, Egfr, Slc4a11, Afdn, Slc20a2, Slc22a12, Pten, Trf, Pfkm, Cd44,
Slc15a1, P2rx4, Klk1b8, Ecrg4, Rab27a, Slc26a7, Atp4b, Cd9, Lrrc15, Aqp5, Bysl, Pdgfrb, Slc28a3, Clcn5, Duox2, Abcb5, Slc26a9, Nf2, Slc12a2, Klk1b5, Slc39a3, Ush2a, Slc4a10, Slc4a5, Clic4,
Mal2, Myo1d, Slc14a2, S100g, Slc2a5, Stxbp2, Atp6v1e1, Akr1a1, Rrh, Cyp4f14, Kcnk2, Slc6a20a, Klk1, Chrna7, Slc38a2, Myrip, Tek, Adcy10, Itga8, Notch1, Marveld1, Pkhd1, Myo1a, Cblif, Crb3,
Slc15a2, Gipc1, Erbb2, Add3, Car4, Clic5, Slc5a3, Upk2, Shroom2, Ptpro, Myh9, Slc19a1, P2ry6, Cav1, Otog, Abcg3, Upk1a, Klk1b16, Nedd1, Klk1b1, Klk1b26, Kcnb1, Pdia3, Atp6v1a, Atp2b1,
Slc29a4, Il10ra, Scnn1b, Slc17a5, Marveld2, Plat, Spef1, Ctsb, Actg1, Slc7a5, Klk1b3, Slc36a1, Dsg2, Upk1b, Hspa1b, Atp2b2, Cd36, Slc39a6, Rapgef2, Slc5a12, Mfsd4b5, Mfsd10, Homer2, Cldn24, Cyp4f40,
Mpdz, Rab17, Sptbn2, F2rl2, Plpp1, Slc12a5, Vamp3, Fzd6, Homer1, Cyp4a29, Slc7a9, Nedd4l, Kcne2, Myh14, Dpp4, Myh10, Gna13, Slc2a13, Pls1, Acvr1, Myo5b, Slc25a27, Fzd3, Slc9a1, Slc7a13,
Otof, P2ry2, Pik3cb, Slc29a2, Svbp, Gpihbp1, Cetn2, Pebp1, Cgn, Abcc2, Hip1r, Ctsl, Adcy8, Pard3b, Hpn, Cyp4a12b, Cdhr5, Fas, Shroom4, Ddr1, Scnn1a, Anpep, Cacna1d, Bmpr2, Scnn1g,
Prkca, C5ar2, Plec, Acy3, Ap2a1, Cyp4a31, Emp2, Aqp2, Cldn25, Folr1, Adgrg2, Cldn4, Jag1, Cftr, Klk1b11, Hvcn1, Myl12b, Ceacam20, Slc22a1, Adcy3, Ldlr, Slc9b2, Dsg1b, Gnal, Tlr9,
Ceacam1, Ajap1, Scrib, Nrg1, Birc5, Stx3, Reg3b, Pals1, Slc26a11, Igsf5, Frmpd2, Kcna5, Cyp4a10, Slc2a9, Igfbp2, Slc26a3, Abcc4, Capza1, Slc16a8, Cd81, Cd34, Umod, Enpp3, Myo7b, Vil1,
Actb, Adam17, Atp8b1, Tubg1, Hax1, Abcg8, Sapcd2, Reep6, Adgrf5, Slc12a3, Slc6a19, Cd300lg, Slc12a1
